Disease: nasal cavity adenocarcinoma
Species: Mus musculus
Database: Alliance of Genome Resources disease annotations
Description: A nasal cavity carcinoma that derives from epithelial cells of glandular origin.
Identifier: DOID:4930
Synonyms: adenocarcinoma of nasal cavity; adenocarcinoma of the nasal cavity
Parent terms: is a adenocarcinoma; is a nasal cavity carcinoma
Evidence codes: IEA electronic annotation

Associated genes (1):
- Clu (clusterin): marker via orthology, IEA based on CLU (Hsa)
